ACTRT3 (Homo sapiens): relations recorded in curated interaction databases

ACTRT3 interacts with PDCL3 (BioGRID) [PMID 33961781].